Organism: Homo sapiens
Source: Harmonizome dataset GeneRIF Biological Term Annotations
Set type: biological term
Association: gene-biological term associations from literature-supported statements describing functions of genes
Measurement: association by literature curation

Genes (14):
CCR9, CD14, CTLA4, IFNG, IL10, IL4, IRF1, KNG1, NFKB1, PDCD1, TLR1, TLR2, TLR4, TLR9

Set: filarial
